Organism: Homo sapiens
Source: GenCC gene-disease validity submissions

Genes (2):
- NUDCD3 (NudC domain containing 3): limited (autosomal recessive, ClinGen) PMID:38787962; strong (autosomal recessive, PanelApp Australia) PMID:38787962
- ITPKB (inositol-trisphosphate 3-kinase B): limited (autosomal recessive, PanelApp Australia) PMID:31987846

Disease: severe combined immunodeficiency
Identifier: MONDO:0015974
